Organism: Homo sapiens
Source: ChEA3 tissue library, hematopoietic
Content: genes co-expressed with the factor in samples of this tissue

Co-expressed genes (300):
MSS51, ADAMTSL3, TOGARAM2, WDPCP, KCNB1, MCF2L2, TRBV20-1, SCD5, MIPOL1, MYLK3, ACVR2B, FSIP2, ZNF836, OR2W6P, NEDD4, ADAM32, ZNF681, FLT3LG, INTU, SHISA9, LDB3, FRK, ZC3H11D, CNTNAP3B, KIAA1328,
PKD1L3, MGAT4C, THADA, PCDHA4, TMIGD1, SANBR, BAGE2, TMEM212, EFHC1, CCDC169, PLA2G2C, MTO1, SPATA6L, SVOP, TPRXL, ITGA1, ASS1P1, ASTN2, RPL23AP23, RPAP2, CFAP69, SSTR2, RP11-162I7.2, KCNE4, REXO1L1P,
HNF1B, RP11-749H20.3, TRAPPC12, GHR, ABCA9, RPS4XP5, PUS7L, SRD5A1, FGF13, L2HGDH, SZT2, HINFP, SULT1B1, TYRO3, ZNF843, RP11-468N14.10, TMEM45A, CFAP61, VN1R90P, MTND4LP25, RP11-1360M22.10, AC007967.3, CCDC30, HSPA8P17, PRAMEF32P,
RP11-640A1.4, KRT18P32, EFCAB12, FAHD2P1, GUSBP1, RP11-286N22.8, ADAMTS4, AC005105.2, OR6F1, RP11-95P2.4, AC063976.1, ODF2L, TTC7B, PKD1L2, WTIP, FCRL5, KCNA7, ABCC9, AC079741.2, ZSWIM5P1, ZNF445, AC004840.8, CCDC144A, RFX4, MYO15A,
CCDC122, MTRFR, PCDHB11, KCNV1, ZNF500, CTB-14A14.2, FBXO15, HSPA8P20, OR4H12P, OR2AS2P, AGTPBP1, RPL31P33, ATP10B, POTEC, PDE6A, CYP46A1, RP11-486E2.1, TMEM156, NAV3, CDKL5, TTTY25P, MORC4, ARHGAP28, MTATP6P15, TRBV26,
ALKBH6, DEPDC4, KPNA5, RP11-536P16.3, AC010141.8, HTN1, OR51N1P, XRCC2, CHST12, ZBTB8B, TBXA2R, RP1-73A14.2, RP4-631H13.4, TMEM106B, XAF1, CTC-451P13.1, RP1-136J15.1, GGT6, PAICSP6, CACNA1A, EDDM3CP, NECTIN4-AS1, TRAPPC3L, RPS29P25, AC064836.3,
MAB21L3, SPTLC3, CD28, B3GAT1, GPR83, USHBP1, ZKSCAN8P2, AC004899.3, MUPP, ZNF382, UGGT2, TSPAN10, CLN5, ZNF37BP, NXNL2, KCNJ6, ZNF554, CA5A, LYPLA1P1, TBC1D8B, CCDC90B, SLFN12L, PTPN3, SNUPN, HELB,
NUDT9, SLC24A2, RIMS2, NOPCHAP1, OPHN1, OPRD1, BICD1, PAAF1, TCF23, TMEM182, C8orf34, CTD-3051L14.13, NME7, HDIP1, TACC2, SLC35E3, KIR3DX1, HTRA4, RP11-536C10.3, STMN1P1, NR1H5P, GADL1, RHBG, RP11-20E23.1, ACOT11,
CYSLTR1, ZNF19, RBMY2UP, HTN3, RBMY2YP, RP11-655B23.1, ZNF419, ZNF670-ZNF695, IYD, RP11-167P22.5, EFCAB3, FITM2, SLC16A10, FAM221A, GSTO2, CYP3A5, TRIM72, TIGD1, GNRHR2, POTEI, SCN1A, ANKS1B, CFAP54, RP3-364H10.1, C2orf92,
SLC4A8, IGHVII-30-43, CTD-2619J13.1, TPH2, PLA2G4C, TSLIG3C, PCDHA10, TEX9, XKR9, EFCAB6, RP11-304C12.4, METTL9, DAPK2, SPIRE2, SCIN, NPFFR1, MTND2P29, FAM228B, MAST1, TRIM73, ZNF716, RP11-745K9.2, ADGRF1, AC139712.2, CTRC,
PODNL1, KRTAP8-1, HCAR1, ADAM29, STK31, SUMO1P3, DENND2A, CNTN6, MTND4P1, TEX101, PPIAL4G, ZNF774, AC004980.9, PPP5D1P, HAMP, CFAP221, LINC02898, KYNU, DNAL1, TRMT9B, CSTPP1, AP4S1, ASB3, GTF2IRD1, OR2A9P,
C15orf40, RILPL1, C5AR2, RP11-883G10.1, AC000367.1, LDHAL6CP, PACRGL, TFPI, INKA2, PCDHB17P, SLC1A6, ZNHIT3, LHFPL5, KRT8P47, GSDMB, DRC8, HERC2P5, PDE4C, YWHAQP5, RP11-432M8.10, EYS, PCDHA9, BCAS4, MSANTD1, DENND2C

Transcription factor: ZSCAN30 (zinc finger and SCAN domain containing 30)
